GO term: facial nucleus development
Species: Rattus norvegicus
Database: Gene Ontology annotations
Description: The process whose specific outcome is the progression of the facial nucleus over time, from its formation to the mature structure.
Identifier: GO:0021754
Parent terms: is a neural nucleus development; part of pons development
Aspect: biological process
Evidence codes: ISO sequence orthology

Genes annotated directly (3):
- Atf2 (activating transcription factor 2): involved in, ISO
- Hoxa1 (homeobox A1): acts upstream of or within, ISO
- Hoxb1 (homeo box B1): acts upstream of or within, ISO
